Organism: Sus scrofa
Source: Gene Ontology annotations
Aspect: biological process
Evidence codes: IEA electronic annotation

Genes annotated directly (1):
- VANGL2 (VANGL planar cell polarity protein 2): involved in, IEA

GO term: cell migration involved in kidney development
The orderly movement of a cell from one site to another that will contribute to the progression of the kidney over time, from its formation to the mature organ.
Identifier: GO:0035787
Parent terms: is a cell migration; part of kidney development
